Transcription factor: ZNF407 (zinc finger protein 407)
Species: Homo sapiens
Database: ChEA3 tissue library, colon
Content: genes co-expressed with the factor in samples of this tissue

Co-expressed genes (300):
ALMS1, ANKRD36C, USP34, SMG1P3, DST, SMG1P1, LRBA, ARID2, BDP1, BPTF, ATAD2B, PHF3, ZNF460, VPS13A, BAZ2B, VPS13B, ANKRD36, CPLANE1, ATRX, ZBED6, SMG1P5, AC092881.1, PHIP, ZNF292, JMJD1C,
ANKRD36B, SPICE1, HELZ, AP000769.1, PBRM1, ZNF782, MYO9A, BRWD1, ANKRD26, BOD1L1, RAPGEF6, AHI1, PHF20L1, SMG1, BIRC6, CHD2, CENPC, MGA, KDM5A, MYCBP2, RP11-1264N5.1, MON2, PCM1, LRRTM2, INVS,
RP11-631M6.3, SCAF8, ASH1L, CEP295, WDR7, WDFY3, ERCC6, KMT2C, SYNE2, RP11-274B21.1, RALGAPA1, TAS2R30, ATR, ZFC3H1, AC069063.2, NF1, CCDC66, CWF19L2, LRRC37A4P, AP004290.1, DMXL2, TAS2R18P, TTN, CDC73, RNF169,
ZNF721, NBPF9, ARAP2, INSYN2A, BLTP1, NOTCH2NLA, RP11-16E23.4, AC159540.14, SCLT1, ARID1B, SHPRH, GPR22, SETX, RP11-162G10.1, OMG, ANKRD17, ZNF644, ZNF451, RP11-767L7.1, TUT7, RBM15, CHD9, RP11-18B3.2, NKTR, ZBTB20,
BRD10, NIPBL, TUT4, UBR5, ZFYVE16, VPS13C, RIF1, TAS2R31, SLK, PIGFP2, TTC21B, B3GALT2, SREK1, ERCC6L2, AC003989.4, TAS2R50, BRAF, CEP290, TATDN1P1, DICER1, NCOR1, TAS2R43, SRMP2, MYSM1, SCAPER,
CEP192, CRYBG3, VWA8, UTRN, MDN1, VPS13D, VTI1A, AC002543.2, CNOT2, LCORL, DNAH14, MACF1, RP11-5N19.3, AFG2A, DMXL1, NECTIN3, TAS2R46, ATM, RP11-320P11.1, RPL17P17, PCF11, GPATCH2, OR7A19P, AP004289.2, RBM41,
RP11-420K10.1, CHD1, MAGI1, AKAP9, HERC1, OR2D3, UBN2, RP11-1023L17.1, RP11-673D15.8, SMC5, PRR14L, PPP1R9A, DIAPH2, RBM12B, CDC42BPA, MTND4P32, MKLN1, SETD2, TAS2R63P, ABT1P1, CEP350, AC005042.2, TBC1D19, ZZZ3, MARK3P1,
POLHP1, HSPD1P11, ASCC3, RP5-916O11.3, RC3H1, PTPN4, MFSD1P1, TMEM14EP, CSPP1, ULK4, AC026348.1, VPS8, THADA, CLDN20, TMEM161B, C1GALT1P1, ETF1P2, RABGAP1L, RP11-174F8.1, RTTN, AC005477.1, EHBP1, KRT8P4, NBPF10, AC013410.1,
RP11-93M12.1, OR4F3, SENP6, BTAF1, RP11-437B10.1, NBPF19, SLC25A14P1, USP24, OR52D1, ZNF587B, ZNF236, PCNX1, RP11-39E3.4, TRIM33, OR51K1P, OR51M1, OR51Q1, RP11-451F14.1, EPG5, RP11-25J3.2, RP11-296O14.2, MRE11, IL1RAPL1, OR51I2, PDS5B,
KCTD4, BLID, LARP1B, RP11-1070B7.3, RICTOR, SMCHD1, RP11-384B12.3, CHD6, INO80D, TAS2R20, BTF3L4P4, OR51I1, NHLRC2, GLIPR1L1, PAXBP1, RP11-506H20.2, USP45, GOLGA4, AC009310.1, AP3B1, DMTF1, HNRNPRP1, DOCK1, MEGF11, VPS26BP1,
OR13H1, POLR3DP1, POLK, N4BP2L2, UCHL5, NEMF, ZFYVE26, NANOGP5, TAS2R3, SRBD1, CCSER1, RANBP17, SLF2, AC096921.2, ZGRF1, ANKRD12, COX5BP3, OR13K1P, POLQ, BTBD18, ERC1, RIC1, OR51A10P, RP11-343C2.10, TRPM7,
WRN, CYP19A1, ZNF207, RP11-497H16.5, PTAR1, CLOCK, CNOT4, AP004289.1, VMP1, RPS6KC1, TNRC6B, UBR1, TRIO, OR51J1, KNOP1P2, HMBOX1, PTBP2, DOCK5, OR51B6, ZDHHC21, RP11-575G13.2, TVP23C, HMGA2, NR2C2, N4BP2
